Octreotide
Homo sapiens, Harmonizome dataset CTD Gene-Chemical Interactions

A homodetic cyclic peptide that has formula C49H66N10O10S2. (Chemical Entities of Biological Interest Ontology, CHEBI_7726)

Link: http://ctdbase.org/detail.go?type=chem&acc=D015282
Set type: chemical
Association: gene-chemical associations by manual literature curation
Measurement: association by literature curation

Genes (27):
ABCB11, ACTA2, BAX, BMP2, BMP4, BMP6, BMP7, CASP3, CCK, CGA, FAS, FASLG, FSHB, GH1, IGF1, INS, KRT18, NOG, PRL, SST, SSTR2, TGFB1, TNFRSF1B, TP53, TRH,
TSHB, VEGFA
